X-linked spermatogenic failure 5
Mus musculus, Alliance of Genome Resources disease annotations

A spermatogenic failure characterized by asthenoteratozoospermia with multiple morphologic abnormalities of the sperm flagella that has material basis in hemizygous mutation in the SSX1 gene on chromosome Xp11.23.

Identifier: DOID:0070596
Synonyms: SPGFX5; SSX1-related condition
Parent terms: is a X-linked monogenic disease; is a spermatogenic failure
Evidence codes: IEA electronic annotation

Associated genes (12):
- Ssxa1 (SSX member A1): implicated via orthology, IEA based on SSX1 (Hsa)
- Ssxb1 (SSX member B1): implicated via orthology, IEA based on SSX1 (Hsa)
- Ssxb10 (SSX member B10): implicated via orthology, IEA based on SSX1 (Hsa)
- Ssxb13 (SSX member B13): implicated via orthology, IEA based on SSX1 (Hsa)
- Ssxb14 (SSX member B14): implicated via orthology, IEA based on SSX1 (Hsa)
- Ssxb15 (SSX member B15): implicated via orthology, IEA based on SSX1 (Hsa)
- Ssxb16 (SSX member B16): implicated via orthology, IEA based on SSX1 (Hsa)
- Ssxb3 (SSX member B3): implicated via orthology, IEA based on SSX1 (Hsa)
- Ssxb5 (SSX member B5): implicated via orthology, IEA based on SSX1 (Hsa)
- Ssxb6 (SSX member B6): implicated via orthology, IEA based on SSX1 (Hsa)
- Ssxb8 (SSX member B8): implicated via orthology, IEA based on SSX1 (Hsa)
- Ssxb9 (SSX member B9): implicated via orthology, IEA based on SSX1 (Hsa)
